Organism: Homo sapiens
Source: MSigDB 2026.2.Hs, GO biological process

Members (71):
- AAR2 (AAR2 splicing factor)
- CD2BP2 (CD2 cytoplasmic tail binding protein 2)
- CENATAC (centrosomal AT-AC splicing factor)
- CLNS1A (chloride nucleotide-sensitive channel 1A)
- COIL (coilin)
- DDX20 (DEAD-box helicase 20)
- DDX23 (DEAD-box helicase 23)
- EFTUD2 (elongation factor Tu GTP binding domain containing 2)
- GEMIN2 (gem nuclear organelle associated protein 2)
- GEMIN4 (gem nuclear organelle associated protein 4)
- GEMIN5 (gem nuclear organelle associated protein 5)
- GEMIN6 (gem nuclear organelle associated protein 6)
- GEMIN7 (gem nuclear organelle associated protein 7)
- GEMIN8 (gem nuclear organelle associated protein 8)
- LSM2 (LSM2 homolog, U6 small nuclear RNA and mRNA degradation associated)
- LSM3 (LSM3 homolog, U6 small nuclear RNA and mRNA degradation associated)
- LSM4 (LSM4 homolog, U6 small nuclear RNA and mRNA degradation associated)
- LSM5 (LSM5 homolog, U6 small nuclear RNA and mRNA degradation associated)
- LSM6 (LSM6 homolog, U6 small nuclear RNA and mRNA degradation associated)
- LSM7 (LSM7 homolog, U6 small nuclear RNA and mRNA degradation associated)
- LSM8 (LSM8 homolog, U6 small nuclear RNA associated)
- PHF5A (PHD finger protein 5A)
- PRMT5 (protein arginine methyltransferase 5)
- PRMT7 (protein arginine methyltransferase 7)
- PRP4K (pre-mRNA processing factor kinase PRP4K)
- PRPF19 (pre-mRNA processing factor 19)
- PRPF3 (pre-mRNA processing factor 3)
- PRPF31 (pre-mRNA processing factor 31)
- PRPF4 (pre-mRNA splicing tri-snRNP complex factor PRPF4)
- PRPF6 (pre-mRNA processing factor 6)
- PRPF8 (pre-mRNA processing factor 8)
- RBM42 (RNA binding motif protein 42)
- SART1 (spliceosome associated factor 1, recruiter of U4/U6.U5 tri-snRNP)
- SART3 (spliceosome associated factor 3, U4/U6 recycling protein)
- SF3A1 (splicing factor 3a subunit 1)
- SF3A2 (splicing factor 3a subunit 2)
- SF3A3 (splicing factor 3a subunit 3)
- SF3B1 (splicing factor 3b subunit 1)
- SF3B2 (splicing factor 3b subunit 2)
- SF3B3 (splicing factor 3b subunit 3)
- SF3B4 (splicing factor 3b subunit 4)
- SF3B5 (splicing factor 3b subunit 5)
- SF3B6 (splicing factor 3b subunit 6)
- SMN1 (survival of motor neuron 1, telomeric)
- SMN2 (survival of motor neuron 2, centromeric)
- SNRNP200 (small nuclear ribonucleoprotein U5 subunit 200)
- SNRNP27 (small nuclear ribonucleoprotein U4/U6.U5 subunit 27)
- SNRNP40 (small nuclear ribonucleoprotein U5 subunit 40)
- SNRNP70 (small nuclear ribonucleoprotein U1 subunit 70)
- SNRPA (small nuclear ribonucleoprotein polypeptide A)
- SNRPA1 (small nuclear ribonucleoprotein polypeptide A')
- SNRPB (small nuclear ribonucleoprotein polypeptides B and B1)
- SNRPB2 (small nuclear ribonucleoprotein polypeptide B2)
- SNRPC (small nuclear ribonucleoprotein polypeptide C)
- SNRPD1 (small nuclear ribonucleoprotein D1 polypeptide)
- SNRPD2 (small nuclear ribonucleoprotein D2 polypeptide)
- SNRPD3 (small nuclear ribonucleoprotein D3 polypeptide)
- SNRPE (small nuclear ribonucleoprotein polypeptide E)
- SNRPF (small nuclear ribonucleoprotein polypeptide F)
- SNRPG (small nuclear ribonucleoprotein polypeptide G)
- SNU13 (small nuclear ribonucleoprotein 13)
- SRSF10 (serine and arginine rich splicing factor 10)
- SRSF12 (serine and arginine rich splicing factor 12)
- STRAP (serine/threonine kinase receptor associated protein)
- TGS1 (trimethylguanosine synthase 1)
- TSSC4 (tumor suppressing subtransferable candidate 4)
- TXNL4A (thioredoxin like 4A)
- TXNL4B (thioredoxin like 4B)
- USP39 (ubiquitin specific peptidase 39)
- USP4 (ubiquitin specific peptidase 4)
- WDR77 (WD repeat domain 77)

Set: GOBP_SPLICEOSOMAL_SNRNP_ASSEMBLY
spliceosomal snRNP assembly
Exact source: GO:0000387
